Organism: Homo sapiens
Source: Enrichr library DisGeNET
Set type: genes associated with a disease
Resource: https://www.disgenet.org

Genes (176):
AASS ABCA1 ABCB7 ABCD4 ACAD8 ACD ACTN4 ACVRL1 AGXT AIRE AK2 ALAS2 ALPL APOA1 ATP7B BCL10 BIRC3 BMPR1A CA2 CAD CASR CCND1 CDCA7 CLCN7 COA5
COA7 COA8 COL17A1 COL7A1 COQ2 COX10 COX14 COX20 COX6B1 CP CRIPT CTC1 DCLRE1C DKC1 DNAJC21 DNMT3B EFL1 ELANE ENG ERCC6L2 FAM111A FANCA FANCB FANCC FANCD2
FANCE FANCG FANCL FANCM FASTKD2 FERMT3 FMO3 FOXP1 G6PC3 GATA1 GBA1 GCLC GLA GLRX5 HAMP HBA1 HBA2 HBB HBG1 HBG2 HELLS HLA-B HPRT1 IFT140 IGH
IL12B ITGA2B ITGB3 ITGB4 ITK KIF23 KLF1 KRT14 LAMA3 LAMB3 LAMC2 LARS1 LIPA LYRM7 LYST MAD2L2 MALT1 MARS1 MECOM MLX MMAA MMAB MPIG6B MPL MT-TN
MT-TS1 MTRR MUC1 NHEJ1 NHP2 NLRC4 NLRP3 NME1 NOP10 NPHP1 NPHP4 ORAI1 PARN PCCA PCCB PEPD PET100 PFKM PLEC PNPO PRF1 PRKACG PSAP PUS1 RAG1
RAG2 RBM8A REN RPL26 RPL27 RPS10 RPS27 RTEL1 SARS2 SBDS SCARB2 SCO1 SEC61A1 SH2D1A SLC11A2 SLC25A38 SLC7A7 SLX4 SMAD4 SMARCAL1 SNX10 SRP54 STEAP3 STIM1 STING1
TACO1 TALDO1 TBCE TBXAS1 TCIRG1 TERC TERT TF TFR2 THRA TINF2 TMEM67 TNFRSF11A TNFSF11 TRNT1 UBE2T UBR1 UMPS USB1 VPS33A VPS45 WRAP53 XIAP YARS2 ZBTB20
ZBTB24

Set: Hemoglobin low
